Organism: Homo sapiens
Source: ChEA3 tissue library, adipose
Content: genes co-expressed with the factor in samples of this tissue

Co-expressed genes (300):
GNPAT, FASTKD3, SLC25A17, FAM114A2, NAA50, TRAPPC13, AIRIM, ZNF502, PCGF6, EIF2B3, ATG4A, BCCIP, VDAC3, KLHL12, NSL1, VBP1, FASTKD1, PPP1R8, DDX47, VPS45, FSAF1, THUMPD2, TRIT1, SLC25A12, TATDN3,
MRPL50, PLRG1, TFAM, PSMA1, PSMC6, AK6, ZNF222, GLRX3, MIS12, MRPL47, NIF3L1, FBXO28, MTERF3, TCFL5, ZNF30, NUP88, SDHD, ALKBH3, UTP15, TFB2M, IMPACT, FASTKD2, ZNF189, MPHOSPH6, RIDA,
PAK1IP1, PAIP1, ZNF223, ZNF582, ACTR6, STX12, COIL, NUDT12, CAAP1, DDX24, MTCP1, ZCCHC10, FBXO8, GFM1, GNG10, RBM18, AIMP1, COQ3, TRMT61B, MRPS10, MED7, ZNF45, RANBP6, CCDC126, MTFR1,
TMCO1, NUP54, GHITM, C8orf76, TOMM70, MRPS35, PSMA4, CGRRF1, ZNF461, PDCD2, ZNF18, UBA3, CUTC, LYPLA1, BCAS2, SLC25A13, TIMM17A, ISCA1, PSMA6, PPP2R3C, STEEP1, SCOC, TIGD7, NHEJ1, ARL6IP1,
COPS3, BBS4, LYPLAL1, MMADHC, COMMD10, TMEM59, NDUFAF4, LZIC, NAE1, RNF14, HELQ, TRIAP1, MRPS22, SNX4, RPRD1A, MRPL39, SLC35A1, C1D, ING3, MTRR, GPR180, PSMD10, ATPSCKMT, ZNF597, CHCHD3,
PHOSPHO2, PNPLA8, C19orf12, RP4-756H11.5, THAP1, YIPF1, RTCB, NSMCE2, ECI2, RRN3, PRPSAP2, OXSM, ARMC1, DNAJC25-GNG10, LDAH, ZNF613, HSDL1, SRP19, NECAP1, MICU2, ALG8, COPS4, DCPH1, KARS1, GTF3C6,
KLHL20, ABHD10, ACTR10, TRMT1L, KANSL2, UFSP2, MRPL1, PAFAH2, GTF2H3, DAP3, ATP6V1D, TRMT10C, PRDX6, CMTR2, DDX20, PRDX3, ABHD6, C8orf33, UQCRC2, ABRAXAS2, CHCHD4, TRMO, MINDY3, C10orf88, PSMC2,
WDR47, ZMAT2, PSMB1, SLC25A26, YRDC, NCBP2, ZNF143, CCDC47, UBLCP1, PSMA3, RRP36, BAG5, LBR, MKRN2, ACAD8, RABGEF1, GART, IMMT, PGBD1, SELENOS, TMX2, SLC25A3, HACL1, POLR2C, ABCD3,
GLO1, COMMD8, SNX17, REEP3, RAB4A, RBBP9, AZI2, SCFD1, BORCS7, INTS14, GRPEL1, BTBD1, NKIRAS1, EIF2S1, SAAL1, ZW10, UBE2F, SNRNP27, HTRA2, CHMP2B, RAB2A, TMEM126A, JKAMP, VAMP7, CEP20,
DERA, AGK, CCNB1IP1, TMEM126B, KYAT3, PPA2, IMMP2L, UNG, GOSR2, ABCB10, FPGT, PCTP, RDH14, GRSF1, TPRKB, SAMM50, MCTS1, ATAD1, ZBED8, POT1, RAD17, ZNF416, SCML1, POP5, SLC30A6,
ZNF823, C1orf50, ELMOD2, SEPHS1, CCDC43, SDHAF3, FH, PDIK1L, CHMP5, ANAPC13, COMMD3, QRSL1, ARMC8, IFT46, POLR3F, PHF5A, ZHX1-C8orf76, GSKIP, TRMT10A, PRELID3B, SLC25A33, CRYZ, CIAPIN1, HENMT1, MYNN,
TDG, RMC1, SNX16, ATG16L1, MAD2L1BP, RNFT1, VCP, PUS3, ZFP69, ETFRF1, IARS2, ZNF420, UNC50, RARS2, SLC25A46, PHF7, METTL18, ZFP1, PEX2, MAIP1, GPN3, TSNAX, TMED10, ZNF155, HIGD1A

Transcription factor: E2F6 (E2F transcription factor 6)
